transmembrane receptor protein tyrosine kinase activator activity
Caenorhabditis elegans, Gene Ontology annotations

Binds to and increases the activity of a transmembrane receptor protein tyrosine kinase.

Identifier: GO:0030297
Parent terms: is a protein tyrosine kinase activator activity; is a signaling receptor activator activity
Aspect: molecular function
Evidence codes: IBA biological aspect of ancestor; ISS sequence or structural similarity

Genes annotated directly (3):
- T14E8.2 (uncharacterized protein): enables, IBA
- old-2 (receptor protein-tyrosine kinase): enables, ISS PMID:9768365
- hen-1 (HEsitatioN behavior): enables, IBA
